Gene set: NDUFAF1
Species: Homo sapiens
Database: Harmonizome dataset Pathway Commons Protein-Protein Interactions
Description: NADH dehydrogenase (ubiquinone) complex I, assembly factor 1. This gene encodes a complex I assembly factor protein. Complex I (NADH-ubiquinone oxidoreductase) catalyzes the transfer of electrons from NADH to ubiquinone (coenzyme Q) in the first step of the mitochondrial respiratory chain, resulting in the translocation of protons across the inner mitochondrial membrane. The encoded protein is required for assembly of complex I, and mutations in this gene are a cause of mitochondrial complex I deficiency. Alternatively spliced transcript variants have been observed for this gene, and a pseudogene of this gene is located on the long arm of chromosome 19. [provided by RefSeq, Dec 2011] (NCBI Entrez Gene Database, 51103)
Link: http://www.ncbi.nlm.nih.gov/gene/51103
Set type: interacting protein
Association: protein-protein associations from low-throughput or high-throughput protein-protein interaction data
Measurement: association by data aggregation

Genes (38):
- COX16 (cytochrome c oxidase assembly factor COX16)
- COX14 (cytochrome c oxidase assembly factor COX14)
- MAGEA11 (MAGE family member A11)
- NDUFA9 (NADH:ubiquinone oxidoreductase subunit A9)
- CMC1 (C-X9-C motif containing 1)
- MAVS (mitochondrial antiviral signaling protein)
- OMA1 (OMA1 zinc metallopeptidase)
- COX15 (cytochrome c oxidase assembly factor COX15)
- SLC25A11 (solute carrier family 25 member 11)
- SMIM20 (small integral membrane protein 20)
- NDUFS5 (NADH:ubiquinone oxidoreductase subunit S5)
- COA1 (cytochrome c oxidase assembly factor 1)
- SFXN1 (sideroflexin 1)
- OCIAD2 (OCIA domain containing 2)
- COX11 (cytochrome c oxidase copper chaperone COX11)
- SURF1 (SURF1 cytochrome c oxidase assembly factor)
- NDUFB6 (NADH:ubiquinone oxidoreductase subunit B6)
- SFXN4 (sideroflexin 4)
- NDUFC2 (NADH:ubiquinone oxidoreductase subunit C2)
- TMEM70 (transmembrane protein 70)
- NDUFA6 (NADH:ubiquinone oxidoreductase subunit A6)
- DNAJB1 (DnaJ heat shock protein family (Hsp40) member B1)
- TMEM223 (transmembrane protein 223)
- TIMM21 (translocase of inner mitochondrial membrane 21)
- COA3 (cytochrome c oxidase assembly factor 3)
- TIMMDC1 (translocase of inner mitochondrial membrane domain containing 1)
- SLC25A12 (solute carrier family 25 member 12)
- PNKD (PNKD metallo-beta-lactamase domain containing)
- ATIC (5-aminoimidazole-4-carboxamide ribonucleotide formyltransferase/IMP cyclohydrolase)
- COX5A (cytochrome c oxidase subunit 5A)
- COX4I1 (cytochrome c oxidase subunit 4I1)
- ECSIT (ECSIT signaling integrator)
- RDH13 (retinol dehydrogenase 13)
- TMEM177 (transmembrane protein 177)
- SLC25A3 (solute carrier family 25 member 3)
- NDUFS7 (NADH:ubiquinone oxidoreductase core subunit S7)
- NDUFS3 (NADH:ubiquinone oxidoreductase core subunit S3)
- COX6C (cytochrome c oxidase subunit 6C)
